regulation of protein targeting
Mus musculus, Gene Ontology annotations

Any process that modulates the frequency, rate or extent of protein targeting.

Identifier: GO:1903533
Parent terms: is a regulation of establishment of protein localization
Regulates: regulates protein targeting
Child terms with annotated genes: regulation of protein targeting to membrane (40)
Aspect: biological process
Evidence codes: ISO sequence orthology

Genes annotated directly (2):
- Ank3 (ankyrin 3, epithelial): involved in, ISO
- Nucb1 (nucleobindin 1): involved in, ISO

Further genes annotated to more specific terms (39):
- Kcnb1 (potassium voltage gated channel, Shab-related subfamily, member 1)
- Pak1 (p21 (RAC1) activated kinase 1)
- Mtcl1 (microtubule crosslinking factor 1)
- Tent2 (terminal nucleotidyltransferase 2)
- Tcaf2 (TRPM8 channel-associated factor 2)
- Arpc2 (actin related protein 2/3 complex, subunit 2)
- Cdk5 (cyclin dependent kinase 5)
- Mief2 (mitochondrial elongation factor 2)
- Slc1a1 (solute carrier family 1 (neuronal/epithelial high affinity glutamate transporter, system Xag), member 1)
- Tcaf1 (TRPM8 channel-associated factor 1)
- Cemip (cell migration inducing protein, hyaluronan binding)
- Gdi1 (GDP dissociation inhibitor 1)
- Itgam (integrin alpha M)
- Fyn (Fyn proto-oncogene, Src family tyrosine kinase)
- Akt2 (Akt serine/threonine kinase 2)
- C2cd5 (C2 calcium-dependent domain containing 5)
- Ccl2 (C-C motif chemokine ligand 2)
- Itgb1bp1 (integrin beta 1 binding protein 1)
- Cib1 (calcium and integrin binding 1)
- Dmtn (dematin actin binding protein)
- Hras (Hras proto-oncogene, GTPase)
- Stom (stomatin)
- Chp1 (calcineurin-like EF hand protein 1)
- Prnp (prion protein)
- Hpca (hippocalcin)
- Kcne1 (potassium voltage-gated channel, Isk-related subfamily, member 1)
- Ogt (O-linked N-acetylglucosamine (GlcNAc) transferase (UDP-N-acetylglucosamine:polypeptide-N-acetylglucosaminyl transferase))
- Cdk5r1 (cyclin dependent kinase 5, regulatory subunit 1)
- Cacnb3 (calcium channel, voltage-dependent, beta 3 subunit)
- Myo1c (myosin IC)
- Pdzk1 (PDZ domain containing 1)
- Tcaf3 (TRPM8 channel-associated factor 3)
- Usp17le (ubiquitin specific peptidase 17-like E)
- Inpp5k (inositol polyphosphate 5-phosphatase K)
- Grin2a (glutamate receptor, ionotropic, NMDA2A (epsilon 1))
- Mief1 (mitochondrial elongation factor 1)
- Erbb2 (erb-b2 receptor tyrosine kinase 2)
- Vamp7 (vesicle-associated membrane protein 7)
- Actr3 (ARP3 actin-related protein 3)
